GO term: protein polymerization
Species: Pseudomonas aeruginosa PAO1
Database: Gene Ontology annotations
Description: The process of creating protein polymers, compounds composed of a large number of component monomers; polymeric proteins may be made up of different or identical monomers. Polymerization occurs by the addition of extra monomers to an existing poly- or oligomeric protein.
Identifier: GO:0051258
Synonyms: protein polymer biosynthesis; protein polymer biosynthetic process; protein polymer formation
Parent terms: is a protein-containing complex assembly
Aspect: biological process
Evidence codes: IEA electronic annotation

Genes annotated directly (1):
- ftsZ (cell division protein FtsZ): involved in, IEA
